Set: MZF1 (human)
Species: Homo sapiens
Database: Enrichr library TRANSFAC and JASPAR PWMs
Set type: genes with a predicted binding motif of a transcription factor near the promoter
Resource: http://jaspar.genereg.net/html/DOWNLOAD/

Genes (1389):
SEPTIN5, SEPTIN9, AADAT, AAMDC, AAMP, ABAT, ABCC12, ABHD14A, ABHD15, ABLIM2, ABR, ABTB1, ABTB3, ACBD4, ACE, ACKR1, ACLY, ACO1, ACOT7, ACTB, ACTC1, ACTG1, ACTL6A, ACVRL1, ADAM15,
ADAM8, ADAMTS1, ADAMTS10, ADAMTS16, ADAMTS18, ADAMTS4, ADAMTSL2, ADCY6, ADD2, ADGRE5, ADGRG6, ADM, AEBP1, AGBL2, AGPAT3, AGRN, AIF1L, AIFM3, AK8, AKNA, AKR1B15, AKR7A2, ALAS1, ALDOA, ALG8,
ALPP, ALX3, AMH, AMIGO3, AMPD2, ANAPC2, ANKRD23, ANO2, ANO7, ANO9, AOC3, APBA3, APC2, APOB, APOBR, AQP12A, AQP12B, AQP4, ARAP1, ARHGAP27, ARHGAP4, ARHGEF1, ARHGEF16, ARHGEF25, ARHGEF4,
ARHGEF9, ARL16, ARPC1A, ARRB2, ARRDC1, ASAP1, ASB4, ASIC2, ASPHD1, ASPSCR1, ATF2, ATL2, ATP2A3, ATP2B3, ATP6AP2, ATP6V0A4, ATP6V0B, ATP6V1C2, ATP7B, ATXN7L2, ATXN7L3, AUTS2, AWAT1, AXIN1, AXL,
B3GAT1, B3GAT2, B4GALT4, B9D1, BAG4, BAIAP3, BANF1, BARHL1, BARX1, BASP1, BBS10, BCAR1, BCL3, BCL6B, BEND6, BGLAP, BIRC7, BLCAP, BLVRB, BMP4, BMP7, BOLA3, BPI, BRINP2, BRMS1L,
BRSK2, BSN, BTC, C10orf105, C10orf62, C10orf71, C11orf21, C11orf86, C1orf198, C1orf94, C1QL2, C1QTNF4, C1QTNF9, C20orf141, C2orf15, C3orf18, C3orf62, C4BPB, C6orf47, C8orf58, C8orf82, C9orf78, CA11, CA4, CABP2,
CABP7, CACNA1E, CACNA1H, CACNA2D2, CACNA2D3, CACNG4, CACNG8, CADM1, CADM2, CADM4, CALHM3, CALM1, CALM3, CALML4, CALN1, CALR3, CAMK1D, CAMK2G, CAMK2N1, CAPN1, CAPN14, CAPN15, CAPN5, CAPRIN1, CAPS,
CARHSP1, CASQ1, CAV3, CBFA2T3, CBS, CBY1, CCDC106, CCDC12, CCDC148, CCDC184, CCDC28B, CCDC33, CCDC57, CCDC85C, CCM2L, CCN4, CCND2, CCNE1, CCNL2, CCR6, CCT4, CD14, CD164L2, CD24, CD244,
CD37, CD58, CD68, CD86, CD99, CDC20, CDH16, CDH23, CDK10, CDK2AP1, CDK6, CDKN2C, CEACAM16, CEACAM21, CEACAM8, CELF2, CEMP1, CEND1, CEP162, CEP72, CFAP184, CFAP221, CFD, CGNL1, CHAT,
CHEK2, CHI3L1, CHRNA4, CHRND, CHST1, CHST11, CIAPIN1, CIDEC, CLASRP, CLDN19, CLEC18A, CLEC18B, CLEC18C, CLEC3B, CLEC4A, CLIC3, CLIP3, CLK3, CLPTM1, CLSTN3, CMC1, CMKLR1, CMYA5, CNFN, CNIH3,
CNKSR1, CNMD, CNOT6, CNR1, CNRIP1, CNTNAP1, CNTNAP2, COASY, COL11A2, COL1A1, COL22A1, COL4A3, COL6A2, COTL1, CPEB3, CPT1B, CPTP, CPXCR1, CPZ, CRACR2B, CRB2, CRELD2, CRHR2, CRIM1, CRIP1,
CRIP2, CRMP1, CRTAC1, CRYAB, CRYBA2, CRYGN, CSMD2, CST3, CST9, CTAG1B, CTAG2, CTC1, CTCFL, CTDSPL, CTNNBIP1, CTSH, CX3CR1, CXCR2, CXCR3, CYB561, CYB561D2, CYB5R3, CYBA, CYFIP2, CYP24A1,
CYP26A1, CYP27B1, CYSLTR1, CZIB, D2HGDH, DBH, DBN1, DBNDD1, DBNDD2, DCHS1, DCPH1, DCTD, DDIT3, DDR1, DDT, DERL3, DHH, DHRS3, DHRSX, DHX58, DIPK2B, DKK3, DLD, DLG5, DLL4,
DMKN, DMPK, DMTN, DNAH1, DNAI1, DNAJB5, DNAJB6, DNM1L, DNMT3B, DNPH1, DOC2A, DPAGT1, DPH1, DPYSL5, DQX1, DRD2, DTNBP1, DUOX1, DUOXA2, DUSP13B, DUSP18, DXO, DYNC1H1, DYRK4, EBF1,
EBF2, EBF4, EBP, ECD, EDIL3, EFHC1, EFNA1, EFNA4, EFNB3, EGFLAM, EGR1, EGR4, EIF2D, EIF3D, ELK3, ELN, EMILIN1, EMX1, ENDOU, ENKD1, ENO3, ENPP6, ENSA, ENTREP3, EOLA2,
EPAS1, EPB41L1, EPB41L4A, EPDR1, EPHB1, EPPK1, EPS8L2, EPS8L3, EPX, ERICH1, ETFB, ETV3L, EXOC2, EXOC3L2, EZR, F13A1, F2RL2, F8A1, FABP3, FADS3, FAM234A, FAM241B, FAM53A, FAM89A, FAM89B,
FAM9B, FASTKD1, FBRS, FBXL12, FBXL14, FBXL8, FBXL9P, FBXO32, FBXW8, FCGBP, FCN1, FDFT1, FEM1C, FERMT2, FERMT3, FES, FHL1, FHL3, FHOD1, FHOD3, FLNC, FLRT1, FLT1, FOXA2, FOXE3,
FOXF2, FOXI1, FOXJ1, FOXO1, FOXP4, FOXQ1, FOXS1, FREY1, FSAF1, FSTL3, FTCD, FXYD2, FXYD6, FXYD6-FXYD2, FXYD7, FYCO1, GABRA1, GABRE, GABRG1, GAL3ST4, GAN, GAPDH, GAS6, GAS7, GATA1,
GBP5, GCAT, GCNT1, GDF2, GDI1, GFAP, GFER, GFI1, GFM1, GFRA2, GGA3, GGT1, GGT5, GGTLC2, GIGYF2, GLI1, GLRA4, GML, GNG3, GNRH2, GPBP1, GPM6B, GPR119, GPR146, GPR173,
GPR180, GPR20, GPR35, GPR37, GPR4, GPRC5A, GPS1, GPSM1, GRAMD1A, GRAMD2A, GRHL2, GRID1, GRIK5, GRIN2B, GRK1, GRK6, GRM4, GRM6, GRP, GRTP1, GSDMD, GSK3B, GSN, GSS, GSTM4,
GTF3C5, GTPBP1, GTSF1, GUCA1A, GUF1, GYS1, HAUS2, HAUS7, HAVCR1, HBEGF, HCK, HCST, HDHD3, HECTD2, HELZ, HES3, HES4, HES6, HHIP, HIF3A, HIP1R, HIPK4, HLA-DRB5, HMGA1, HNF1B,
HOPX, HOXB7, HPCA, HPCAL4, HPS1, HR, HRC, HSPA5, HTR1F, HTRA2, HYLS1, HYOU1, HYPK, IDH3G, IDNK, IER3, IFITM5, IGF2, IGFALS, IGSF1, IKBKE, IL17REL, IL34, IL40, ILDR2,
INMT, INO80C, INSC, IP6K3, IRF3, IRS1, ISLR2, ISYNA1, ITGB2, ITSN2, JADE2, JAG2, JPH4, JRKL, JUN, KANSL1, KAT6A, KCNA2, KCND1, KCNE4, KCNH8, KCNIP1, KCNIP3, KCNJ14, KCNK10,
KCNK16, KCNK7, KCNN2, KCNQ1, KCP, KCTD1, KCTD12, KCTD6, KDELR3, KDM4C, KDM4E, KDM6B, KEAP1, KHSRP, KIAA0319, KIAA1549, KIAA1755, KIF12, KIF1A, KIF2C, KIF9, KIRREL2, KLF10, KLF15, KLHL3,
KLHL30, KLK6, KNDC1, KRIT1, KRT16, KRT18, KRT73, KRT79, KRTAP10-10, KRTAP10-2, KRTAP10-8, KRTCAP2, L1CAM, LAG3, LAMB1, LAPTM5, LARGE1, LARGE2, LARP1B, LAT2, LBX2, LCN10, LDB1, LFNG, LGALS7B,
LHCGR, LIG1, LIG4, LIN28A, LINC00482, LINC01600, LINC02870, LINC02901, LINC02908, LINGO3, LINS1, LIPG, LNX2, LOC100128071, LOC100130933, LOC100288797, LOC147646, LOC285033, LOC390940, LOC402778, LOC441617, LOC643596, LOC645277, LONRF3, LOXHD1,
LPIN1, LRFN2, LRFN4, LRRC14, LRRC20, LRRC49, LRRC4B, LRRC8E, LRRN4, LRRTM1, LRSAM1, LSM14B, LSS, LST1, LYPD2, LYPD6B, LYRM1, LZTS3, MAB21L4, MAD2L2, MAG, MAGEC1, MAGEC2, MAGI2, MAL2,
MAMLD1, MAN2A2, MAP1S, MAP2K2, MAP4K4, MAP6, MAP7, MAPK9, MAPKAPK5, MARCKSL1, MARK2, MARK4, MATN2, MAX, MDK, MEDAG, MEF2B, MEF2D, MEGF11, MEIS2, MEOX1, MEPCE, METTL22, METTL26, METTL3,
MFAP4, MFRP, MGAT4B, MGAT5B, MGMT, MICAL3, MICOS13, MIR9-1HG, MKLN1, MLF1, MMAB, MMD2, MMS19, MNMIP1, MOB3C, MOGAT1, MPIG6B, MPP7, MRM1, MRPL14, MRPL41, MRPL47, MRPL54, MS4A12, MSH5,
MSI1, MSI2, MSRB1, MT1H, MTUS1, MUC6, MUSK, MXI1, MYADM, MYADML2, MYBPC1, MYC, MYCL, MYEOV, MYH11, MYH6, MYH7, MYH9, MYL7, MYO16, MYO1C, MYO7A, MYO9B, MYOM2, MYOM3,
MYPOP, NAB1, NAP1L5, NAT14, NAV1, NAV2, NBEAL2, NCCRP1, NCKAP1, NCKAP5, NCLN, NCMAP, NDRG2, NDRG4, NDST1, NDUFB10, NDUFB4, NDUFV1, NEBL, NECTIN1, NECTIN2, NECTIN4, NEFH, NEU4, NEURL4,
NEUROG1, NFIB, NFIC, NFKBID, NGEF, NHERF2, NHERF4, NKD2, NKRF, NKX2-1, NKX2-2, NKX2-5, NLE1, NLRP10, NME2, NMNAT2, NOD2, NOL3, NOS1, NOXO1, NPAS2, NPAS3, NPB, NPHP4, NPHS1,
NPM2, NPY5R, NQO2, NR1D2, NR2E3, NR3C1, NR4A2, NRCAM, NRG3, NRN1L, NRP1, NRXN2, NSD2, NTF3, NTF4, NTRK1, NTRK3, NUDT4, NUP62CL, NXNL2, NXPH3, NYNRIN, OAS3, OBSL1, ODF1,
ONECUT2, OPRL1, OPTC, ORAI2, ORC4, OSBPL2, OSBPL3, OTOA, OXCT2, P2RY2, P2RY6, PACSIN1, PALD1, PALM, PALM2AKAP2, PARVG, PASD1, PASK, PATZ1, PAX2, PAX6, PBX2, PCBP4, PCDH1, PCP4L1,
PCSK1, PCSK4, PCTP, PDCD1, PDCD4, PDE2A, PDE5A, PDE6B, PDE9A, PDGFA, PDIA4, PDIA5, PDLIM2, PDXK, PDZK1IP1, PEAK3, PEDS1, PEX39, PEX5, PGLYRP4, PHACTR3, PHB1, PHETA1, PHF7, PHKB,
PHLDB1, PHOSPHO1, PHOX2A, PHRF1, PHYHIP, PIANP, PIERCE1, PIGH, PIGS, PKD2L1, PKDCC, PKM, PKMYT1, PLA2G3, PLAAT2, PLAC8, PLCB4, PLCD3, PLCH1, PLEC, PLEKHB1, PLEKHG2, PLEKHG4, PLEKHG5, PLEKHM2,
PLEKHN1, PLIN3, PLP1, PLPP2, PLPP4, PLXNB1, PML, PMM1, PNKD, PNPLA6, PNPLA7, PNRC1, POFUT4, POGLUT1, POLD1, POLR1D, POLR2I, POMGNT1, POP7, PORCN, POU5F1, PPAN, PPAN-P2RY11, PPARD, PPARGC1B,
PPDPF, PPFIA4, PPIL6, PPP1R1A, PPP1R1B, PPP1R3D, PPP1R8, PPP1R9B, PPP2R2C, PPP2R5C, PPT2, PPY, PRAC1, PRAM1, PRAME, PRAMEF13, PRDM15, PRELID2, PREPL, PRG3, PRICKLE3, PRKACA, PRKCH, PRKD2, PRKX,
PRMT8, PROC, PRR14, PRR22, PRR9, PSEN1, PSG1, PSG4, PSG5, PSG6, PSG8, PSMB2, PSMB4, PSMD11, PSMD14, PSME1, PTBP1, PTCHD1, PTCHD4, PTEN, PTGIR, PTGIS, PTP4A1, PTPN7, PTPRD,
PTPRE, PTPRT, PTRH1, PYM1, QTMAN, RAB18, RAB26, RAB33A, RAB37, RAB40B, RABGEF1, RABL2A, RABL2B, RAD51D, RAD54L, RAE1, RAI14, RALA, RALGDS, RALYL, RAMP3, RANBP9, RARG, RASA4, RASAL1,
RASD2, RASSF5, RAX, RAX2, RBM24, RBM38, RBM4B, RBM7, RBP5, RBP7, RCAN3, RCOR3, RD3, RER1, RFPL3, RFX4, RGL3, RGR, RGS12, RGS19, RGS3, RGS7, RHBDF2, RHOD, RHOF,
RHOV, RIBC2, RIMS2, RIPOR1, RITA1, RNF145, RNF169, RNF25, RNFT1, RORC, RPL12, RPL26L1, RPL8, RPP25, RPRML, RPS6KA2, RPS6KA4, RPS6KA5, RREB1, RRM2B, RSPH1, RTKN, RTL4, RTL5, RTN2,
RTP3, RXRG, S100A16, S100A8, S1PR4, S1PR5, SAMD14, SBSPON, SCARB1, SCN4A, SCN9A, SCNN1A, SCNN1B, SCYL2, SDC2, SDE2, SDSL, SEC22C, SEMA4A, SEMA4C, SEMA4D, SEMA6D, SERINC2, SERPINB7, SERPING1,
SETD7, SEZ6L2, SF3B6, SFN, SFRP5, SFTA2, SGCA, SGIP1, SH2D3C, SH2D4B, SH2D6, SH3BP2, SHANK1, SHKBP1, SIGLEC7, SIGLEC9, SIGMAR1, SIKE1, SIN3A, SIVA1, SIX2, SKIL, SKP1, SLAMF7, SLC12A7,
SLC12A8, SLC16A3, SLC18A2, SLC22A11, SLC22A12, SLC22A20P, SLC23A1, SLC23A3, SLC24A4, SLC25A3, SLC25A30, SLC28A1, SLC2A10, SLC2A11, SLC30A3, SLC31A2, SLC32A1, SLC34A3, SLC35G3, SLC35G5, SLC39A5, SLC41A3, SLC44A4, SLC4A2, SLC4A3,
SLC5A11, SLC5A9, SLC66A1, SLC67A2, SLC6A1, SLC6A3, SLC7A8, SLIT1, SMAD3, SMAP2, SMARCD3, SMC4, SMDT1, SMIM12, SMIM7, SNAPC2, SNTG2, SNX22, SNX33, SOBP, SOFU1, SOX18, SOX8, SP140L, SP3,
SP7, SPACA9, SPAG7, SPECC1L, SPEM1, SPIB, SPMIP8, SPTB, SQSTM1, SRD5A1, SRRM4, SRSF2, SRSF6, SSH3, SSNA1, SST, SSTR5, SSX1, ST6GALNAC2, ST8SIA2, STAB1, STARD3, STAT5A, STBD1, STEAP3,
STK17A, STK17B, STK36, STMN4, STON1, STON1-GTF2A1L, STRIP2, STX16, STX4, SULT1B1, SULT2B1, SVOPL, SYAP1, SYNE1, SYNGR3, SYT12, SYT2, SYT8, TAB2, TACC3, TAF5L, TAGLN, TAOK2, TAPBPL, TBC1D14,
TBC1D2, TBC1D24, TBC1D5, TBCC, TBCEL, TBKBP1, TBX10, TBXAS1, TCEA3, TCF3, TCN2, TCOF1, TDRD10, TEAD4, TEKTIP1, TENT5D, TEX11, TEX19, TEX2, TEX264, TEX9, TFEB, TFR2, TGFBI, TGM1,
TGM5, TGM6, THAP2, THAP4, THEM6, THEMIS, THOC2, TINAGL1, TIPIN, TIRAP, TLCD3B, TLE1, TMEM129, TMEM14C, TMEM176B, TMEM178A, TMEM204, TMEM38A, TMEM80, TMPRSS3, TMUB2, TNFRSF18, TNFRSF19, TNFRSF25, TNFRSF4,
TNNI2, TNNT1, TNPO2, TNS2, TNS3, TNXB, TOE1, TOP6BL, TOX3, TP53I13, TP73, TPBG, TPGS1, TPM2, TPM4, TRABD, TRAF1, TRANK1, TRIB1, TRIL, TRIM17, TRIM8, TRMT61A, TRPC3, TRPC5,
TRPM1, TRPM4, TRPT1, TRPV1, TRPV4, TRUB2, TST, TTC16, TTC9, TTLL10, TTLL5, TUBA3C, TUBB1, TUBB3, TUBGCP6, TUT1, TWF2, TXNL1, UBA52, UBAC2, UBE2G2, UBE2J2, UBE2O, UBL4B, UBXN10,
UNG, UPK2, UQCRQ, URGCP, URGCP-MRPS24, USP3, USP34, USP5, USP6, VASN, VASP, VEGFA, VGF, VGLL2, VIPR1, VPS18, VPS53, VSIG8, VSIR, WBP2NL, WDFY4, WDR38, WDR45, WDR45B, WDR5,
WDR81, WEE2, WNT2B, WNT3A, WNT4, WSB2, WT1, WWC3, XDH, XRCC1, XRCC6, XYLT2, YWHAE, YWHAG, ZAP70, ZBED1, ZBTB35, ZBTB39, ZBTB42, ZBTB47, ZBTB7A, ZBTB7B, ZBTB9, ZCWPW1, ZDHHC11,
ZDHHC14, ZEB1, ZMYM3, ZMYND8, ZNF114, ZNF142, ZNF185, ZNF200, ZNF213, ZNF30, ZNF318, ZNF34, ZNF341, ZNF362, ZNF385A, ZNF467, ZNF503, ZNF516, ZNF518A, ZNF529, ZNF556, ZNF559, ZNF566, ZNF569, ZNF580,
ZNF593, ZNF608, ZNF613, ZNF653, ZNF688, ZNF703, ZNF71, ZNF774, ZNF777, ZNF786, ZNF80, ZNF865, ZP3, ZYX
